Kinase: SYK (spleen associated tyrosine kinase)
Species: Homo sapiens
Database: KEA3, mentha library
Content: binding partners from mentha

Interacting proteins (119):
- LAT (linker for activation of T cells)
- TRAF3IP2 (TRAF3 interacting protein 2)
- PRKD1 (protein kinase D1)
- PLCG1 (phospholipase C gamma 1)
- MET (MET proto-oncogene, receptor tyrosine kinase)
- MYD88 (MYD88 innate immune signal transduction adaptor)
- FYN (FYN proto-oncogene, Src family tyrosine kinase)
- PXN (paxillin)
- PAG1 (phosphoprotein membrane anchor with glycosphingolipid microdomains 1)
- FGR (FGR proto-oncogene, Src family tyrosine kinase)
- SYK (spleen associated tyrosine kinase)
- PIK3R1 (phosphoinositide-3-kinase regulatory subunit 1)
- CD37 (CD37 molecule)
- MAPT (microtubule associated protein tau)
- MAP3K7 (mitogen-activated protein kinase kinase kinase 7)
- PTK2B (protein tyrosine kinase 2 beta)
- SH3BP2 (SH3 domain binding protein 2)
- TAMALIN (trafficking regulator and scaffold protein tamalin)
- CSF3R (colony stimulating factor 3 receptor)
- PIK3R2 (phosphoinositide-3-kinase regulatory subunit 2)
- VAV1 (vav guanine nucleotide exchange factor 1)
- PTPN6 (protein tyrosine phosphatase non-receptor type 6)
- VCAM1 (vascular cell adhesion molecule 1)
- ITGB3 (integrin subunit beta 3)
- TUBG1 (tubulin gamma 1)
- CD19 (CD19 molecule)
- IL17RA (interleukin 17 receptor A)
- APP (amyloid beta precursor protein)
- FCGR1A (Fc gamma receptor Ia)
- GAB1 (GRB2 associated binding protein 1)
- SIT1 (signaling threshold regulating transmembrane adaptor 1)
- FCER1A (Fc epsilon receptor Ia)
- POU2AF1 (POU class 2 homeobox associating factor 1)
- CASP1 (caspase 1)
- STAT3 (signal transducer and activator of transcription 3)
- LCK (LCK proto-oncogene, Src family tyrosine kinase)
- RPS10 (ribosomal protein S10)
- GRM1 (glutamate metabotropic receptor 1)
- FCGR2A (Fc gamma receptor IIa)
- TENT5A (terminal nucleotidyltransferase 5A)
- USP25 (ubiquitin specific peptidase 25)
- HDAC9 (histone deacetylase 9)
- HDAC2 (histone deacetylase 2)
- FLT3 (fms related receptor tyrosine kinase 3)
- ERBB2 (erb-b2 receptor tyrosine kinase 2)
- HDAC1 (histone deacetylase 1)
- PYCARD (PYD and CARD domain containing)
- FCER1G (Fc epsilon receptor Ig)
- BLNK (B cell linker)
- TRAF6 (TNF receptor associated factor 6)
- FCRL3 (Fc receptor like 3)
- ERBB3 (erb-b2 receptor tyrosine kinase 3)
- NCK1 (NCK adaptor protein 1)
- CTTN (cortactin)
- TLR4 (toll like receptor 4)
- SH2D2A (SH2 domain containing 2A)
- TLR3 (toll like receptor 3)
- CBL (Cbl proto-oncogene)
- PLCG2 (phospholipase C gamma 2)
- LCP2 (lymphocyte cytosolic protein 2)
- RHOU (ras homolog family member U)
- FCGR3A (Fc gamma receptor IIIa)
- SP1 (Sp1 transcription factor)
- TICAM1 (TIR domain containing adaptor molecule 1)
- UBASH3B (ubiquitin associated and SH3 domain containing B)
- NEDD4 (NEDD4 E3 ubiquitin protein ligase)
- TLR9 (toll like receptor 9)
- SIRPB1 (signal regulatory protein beta 1)
- NLRP3 (NLR family pyrin domain containing 3)
- TRAF3 (TNF receptor associated factor 3)
- AR (androgen receptor)
- CD79B (CD79b molecule)
- KIT (KIT proto-oncogene, receptor tyrosine kinase)
- CD3E (CD3 epsilon subunit of T-cell receptor complex)
- CBLB (Cbl proto-oncogene B)
- BTK (Bruton tyrosine kinase)
- HDAC3 (histone deacetylase 3)
- CRKL (CRK like proto-oncogene, adaptor protein)
- TUBB (tubulin beta class I)
- SLC4A1 (solute carrier family 4 member 1 (Diego blood group))
- TERF1 (telomeric repeat binding factor 1)
- TRIM15 (tripartite motif containing 15)
- ITGB2 (integrin subunit beta 2)
- CD79A (CD79a molecule)
- PIK3CG (phosphatidylinositol-4,5-bisphosphate 3-kinase catalytic subunit gamma)
- CD72 (CD72 molecule)
- MEGF10 (multiple EGF like domains 10)
- INPP5D (inositol polyphosphate-5-phosphatase D)
- SEC23B (SEC23 homolog B, COPII component)
- TRAIP (TRAF interacting protein)
- PKM (pyruvate kinase M1/2)
- TUBA1A (tubulin alpha 1a)
- HDAC4 (histone deacetylase 4)
- SRC (SRC proto-oncogene, non-receptor tyrosine kinase)
- PEAR1 (platelet endothelial aggregation receptor 1)
- HGS (hepatocyte growth factor-regulated tyrosine kinase substrate)
- GRB2 (growth factor receptor bound protein 2)
- SLA (Src like adaptor)
- VAV2 (vav guanine nucleotide exchange factor 2)
- RPS6KA2 (ribosomal protein S6 kinase A2)
- RPS6KB2 (ribosomal protein S6 kinase B2)
- EGFR (epidermal growth factor receptor)
- LYN (LYN proto-oncogene, Src family tyrosine kinase)
- CD22 (CD22 molecule)
- PTK2 (protein tyrosine kinase 2)
- TYROBP (transmembrane immune signaling adaptor TYROBP)
- GRAP2 (GRB2 related adaptor protein 2)
- ITGA4 (integrin subunit alpha 4)
- MS4A2 (membrane spanning 4-domains A2)
- HCLS1 (hematopoietic cell-specific Lyn substrate 1)
- HDAC6 (histone deacetylase 6)
- CD4 (CD4 molecule)
- EPOR (erythropoietin receptor)
- RPS6KB1 (ribosomal protein S6 kinase B1)
- PTPRO (protein tyrosine phosphatase receptor type O)
- TNFRSF1A (TNF receptor superfamily member 1A)
- MSN (moesin)
- TBK1 (TANK binding kinase 1)
- ERBB4 (erb-b2 receptor tyrosine kinase 4)
